Organism: Rattus norvegicus
Source: Rat Genome Database disease ontology annotations
Evidence codes: ISO sequence orthology

Genes annotated directly (1):
- Cdc73 (cell division cycle 73): ISO from OMIM; ISO from ClinVar PMID:12434154 | disease progression, ISO PMID:27490759

Disease: parathyroid carcinoma
An endocrine gland cancer located in the parathyroid glands located in the neck.
Identifier: DOID:1540
Synonyms: carcinoma of parathyroid gland; malignant neoplasm of parathyroid gland; malignant neoplasm of the parathyroid; malignant tumor of parathyroid gland; neoplasm of parathyroid gland; parathyroid carcinomas
Parent terms: is a carcinoma; is a Parathyroid Cancer
